# CURI complex

Organism: Arabidopsis thaliana
Source: Gene Ontology annotations
Aspect: cellular component
Evidence codes: IBA biological aspect of ancestor

A protein complex that is involved in the transcription of ribosomal genes. In Saccharomyces this complex consists of Ckb2p, Utp22p, Rrp7p and Ifh1p.

Genes annotated directly (1):
- AT5G38720 (ribosomal RNA-processing 7 protein): part of, IBA

Identifier: GO:0032545
Parent terms: is a nuclear protein-containing complex
